Organism: Homo sapiens
Source: miEAA, GO Annotations indirect mature (part 2 of 2)

microRNAs, continued:
hsa-miR-605-3p, hsa-miR-3671, hsa-miR-637, hsa-miR-495-3p, hsa-miR-6515-3p, hsa-miR-3618, hsa-miR-4638-5p, hsa-miR-6716-5p, hsa-miR-6733-3p, hsa-miR-762, hsa-miR-4521, hsa-miR-5685, hsa-miR-186-3p, hsa-miR-5691, hsa-miR-194-3p, hsa-miR-1304-5p, hsa-miR-4638-3p, hsa-miR-4655-5p, hsa-miR-6732-3p, hsa-miR-219a-5p, hsa-miR-132-5p, hsa-miR-6127, hsa-miR-4426, hsa-miR-9-3p, hsa-miR-5007-3p,
hsa-miR-3914, hsa-miR-3160-3p, hsa-miR-4793-5p, hsa-miR-6852-3p, hsa-miR-3074-5p, hsa-miR-4731-5p, hsa-miR-548e-3p, hsa-miR-5582-5p, hsa-miR-3934-3p, hsa-miR-4527, hsa-miR-504-3p, hsa-miR-516a-3p, hsa-miR-4756-3p, hsa-miR-181b-3p, hsa-miR-5187-5p, hsa-miR-4800-3p, hsa-miR-4717-5p, hsa-miR-664a-3p, hsa-miR-296-3p, hsa-miR-758-5p, hsa-miR-665, hsa-miR-6801-3p, hsa-miR-371a-3p, hsa-miR-8088, hsa-miR-3937,
hsa-miR-3178, hsa-miR-4433a-5p, hsa-miR-3666, hsa-miR-5690, hsa-miR-4480, hsa-miR-3935, hsa-miR-6893-3p, hsa-miR-299-5p, hsa-miR-125a-5p, hsa-miR-550a-3-5p, hsa-miR-4302, hsa-miR-4713-5p, hsa-miR-4711-3p, hsa-miR-4639-3p, hsa-miR-198, hsa-miR-4535, hsa-miR-3920, hsa-miR-4804-3p, hsa-miR-662, hsa-miR-3192-3p, hsa-miR-4722-3p, hsa-miR-4479, hsa-miR-4736, hsa-miR-1539, hsa-miR-140-5p,
hsa-miR-4492, hsa-miR-34b-3p, hsa-miR-4699-5p, hsa-miR-6083, hsa-miR-887-3p, hsa-miR-99a-3p, hsa-miR-181a-3p, hsa-miR-4466, hsa-miR-6827-3p, hsa-miR-6868-3p, hsa-miR-6840-3p, hsa-miR-3613-5p, hsa-miR-4517, hsa-miR-6719-3p, hsa-miR-6791-3p, hsa-miR-5193, hsa-miR-1288-5p, hsa-miR-5692c, hsa-miR-3202, hsa-miR-2110, hsa-miR-5587-3p, hsa-miR-6747-5p, hsa-miR-6850-3p, hsa-miR-1269a, hsa-miR-509-3-5p,
hsa-miR-1203, hsa-miR-145-5p, hsa-miR-3960, hsa-miR-1273h-5p, hsa-miR-216a-3p, hsa-miR-7-2-3p, hsa-miR-4494, hsa-miR-6727-5p, hsa-miR-6821-3p, hsa-miR-4714-3p, hsa-miR-519b-5p, hsa-miR-513c-5p, hsa-miR-6751-5p, hsa-miR-1306-5p, hsa-miR-517a-3p, hsa-miR-4772-5p, hsa-miR-374a-3p, hsa-miR-219b-3p, hsa-miR-503-5p, hsa-miR-208b-5p, hsa-miR-6499-3p, hsa-miR-6859-5p, hsa-miR-5590-3p, hsa-miR-188-3p, hsa-miR-26b-3p,
hsa-miR-6882-5p, hsa-miR-877-3p, hsa-miR-744-5p, hsa-miR-6822-5p, hsa-miR-519e-5p, hsa-miR-3137, hsa-miR-539-5p, hsa-miR-6508-5p, hsa-miR-5002-3p, hsa-miR-8089, hsa-miR-548c-5p, hsa-miR-5094, hsa-miR-4717-3p, hsa-miR-4516, hsa-miR-7978, hsa-miR-6131, hsa-miR-6873-3p, hsa-miR-5093, hsa-miR-371b-3p, hsa-miR-362-5p, hsa-miR-1236-3p, hsa-miR-200b-3p, hsa-miR-548ap-5p, hsa-miR-1290, hsa-miR-320e,
hsa-miR-617, hsa-miR-6872-3p, hsa-miR-4632-5p, hsa-miR-1245b-5p, hsa-miR-150-5p, hsa-miR-583, hsa-miR-5197-5p, hsa-miR-3187-5p, hsa-miR-8059, hsa-miR-6758-5p, hsa-miR-95-3p, hsa-miR-6815-3p, hsa-miR-6818-3p, hsa-miR-1908-3p, hsa-miR-218-2-3p, hsa-miR-185-3p, hsa-miR-181a-2-3p, hsa-miR-3194-3p, hsa-miR-4778-5p, hsa-miR-122b-3p, hsa-miR-548g-3p, hsa-miR-361-5p, hsa-miR-6812-3p, hsa-miR-1228-5p, hsa-miR-532-5p,
hsa-miR-6894-5p, hsa-miR-4764-5p, hsa-miR-3150b-3p, hsa-miR-7706, hsa-miR-4278, hsa-miR-4712-5p, hsa-miR-6854-5p, hsa-miR-4647, hsa-miR-3120-5p, hsa-miR-570-5p, hsa-miR-3978, hsa-miR-3201, hsa-miR-599, hsa-miR-22-5p, hsa-miR-4252, hsa-miR-4671-3p, hsa-miR-31-5p, hsa-miR-764, hsa-miR-4420, hsa-miR-224-3p, hsa-miR-211-3p, hsa-miR-299-3p, hsa-miR-376c-5p, hsa-miR-340-3p, hsa-miR-4457,
hsa-miR-216b-5p, hsa-miR-642a-3p, hsa-miR-199b-5p, hsa-miR-522-3p, hsa-miR-6833-5p, hsa-miR-4524b-3p, hsa-miR-4795-3p, hsa-miR-6789-5p, hsa-miR-4803, hsa-miR-548p, hsa-miR-7109-3p, hsa-miR-5584-3p, hsa-miR-6508-3p, hsa-miR-3619-5p, hsa-miR-615-5p, hsa-miR-6790-3p, hsa-miR-3132, hsa-miR-185-5p, hsa-miR-4253, hsa-miR-3177-5p, hsa-miR-510-5p, hsa-miR-3151-3p, hsa-miR-1244, hsa-miR-3136-5p, hsa-miR-7162-3p,
hsa-miR-6746-3p, hsa-miR-3159, hsa-miR-548ay-5p, hsa-miR-6816-5p, hsa-miR-892a, hsa-miR-4508, hsa-miR-3197, hsa-miR-624-5p, hsa-miR-4667-5p, hsa-miR-6890-3p, hsa-miR-466, hsa-miR-656-3p, hsa-miR-506-5p, hsa-miR-4706, hsa-miR-3648, hsa-miR-6783-3p, hsa-miR-1225-5p, hsa-miR-4277, hsa-miR-33b-5p, hsa-miR-4326, hsa-miR-4682, hsa-miR-147a, hsa-miR-3171, hsa-miR-6885-3p, hsa-miR-658,
hsa-miR-1238-5p, hsa-miR-450b-3p, hsa-miR-6764-3p, hsa-miR-6511a-3p, hsa-miR-6074, hsa-miR-4652-5p, hsa-miR-494-5p, hsa-miR-1289, hsa-miR-5006-5p, hsa-miR-3156-5p, hsa-miR-6081, hsa-miR-3128, hsa-miR-130a-5p, hsa-miR-145-3p, hsa-miR-518a-3p, hsa-miR-6822-3p, hsa-miR-4723-5p, hsa-miR-5699-5p, hsa-miR-5004-3p, hsa-miR-4497, hsa-miR-210-3p, hsa-miR-4796-5p, hsa-miR-3126-5p, hsa-miR-593-5p, hsa-miR-135b-5p,
hsa-miR-7703, hsa-miR-4470, hsa-miR-4783-3p, hsa-miR-4798-5p, hsa-miR-6820-5p, hsa-miR-487b-3p, hsa-miR-346, hsa-miR-3689b-3p, hsa-miR-3196, hsa-miR-4680-5p, hsa-miR-378b, hsa-miR-7155-5p, hsa-miR-1294, hsa-miR-6736-3p, hsa-miR-1915-3p, hsa-miR-4654, hsa-miR-3927-3p, hsa-miR-6502-3p, hsa-miR-6841-5p, hsa-miR-128-3p, hsa-miR-7114-3p, hsa-miR-4526, hsa-miR-4258, hsa-miR-500b-3p, hsa-miR-3155a,
hsa-miR-1272, hsa-miR-548ad-5p, hsa-miR-1827, hsa-miR-190a-3p, hsa-miR-3140-5p, hsa-miR-6090, hsa-miR-7152-3p, hsa-miR-6735-3p, hsa-miR-4766-3p, hsa-miR-4704-3p, hsa-miR-6895-3p, hsa-miR-195-5p, hsa-miR-574-3p, hsa-miR-29a-3p, hsa-miR-431-5p, hsa-miR-4701-5p, hsa-miR-4797-3p, hsa-miR-6849-3p, hsa-miR-203b-3p, hsa-miR-616-3p, hsa-miR-3674, hsa-miR-4438, hsa-miR-6808-5p, hsa-miR-8087, hsa-miR-24-3p,
hsa-miR-6776-5p, hsa-miR-4531, hsa-miR-924, hsa-miR-1268b, hsa-miR-30b-5p, hsa-miR-5009-5p, hsa-miR-1250-3p, hsa-miR-576-5p, hsa-miR-4501, hsa-miR-5687, hsa-miR-6865-5p, hsa-miR-5586-3p, hsa-miR-3678-3p, hsa-miR-935, hsa-miR-3157-5p, hsa-miR-320a-3p, hsa-miR-3622a-5p, hsa-miR-6809-5p, hsa-miR-550a-5p, hsa-miR-4650-3p, hsa-miR-181d-5p, hsa-miR-4505, hsa-miR-1225-3p, hsa-miR-664b-3p, hsa-miR-6732-5p,
hsa-miR-8080, hsa-miR-4674, hsa-miR-4726-5p, hsa-miR-628-3p, hsa-miR-381-3p, hsa-miR-3667-3p, hsa-miR-625-3p, hsa-miR-5693, hsa-miR-891a-5p, hsa-miR-1255b-5p, hsa-miR-4686, hsa-miR-7-5p, hsa-miR-504-5p, hsa-miR-4743-3p, hsa-miR-5003-5p, hsa-miR-4747-3p, hsa-miR-670-3p, hsa-miR-516a-5p, hsa-miR-5195-5p, hsa-miR-4267, hsa-miR-3117-3p, hsa-miR-3150a-3p, hsa-miR-7108-5p, hsa-miR-3662, hsa-miR-127-3p,
hsa-miR-5190, hsa-miR-7848-3p, hsa-miR-3658, hsa-miR-5007-5p, hsa-miR-106b-5p, hsa-miR-1469, hsa-miR-6515-5p, hsa-miR-493-5p, hsa-miR-1271-5p, hsa-miR-3176, hsa-miR-6773-3p, hsa-miR-4469, hsa-miR-1343-3p, hsa-miR-518d-5p, hsa-miR-6826-5p, hsa-miR-4760-5p, hsa-miR-652-5p, hsa-miR-591, hsa-miR-105-5p, hsa-miR-668-5p, hsa-miR-3689a-5p, hsa-miR-379-5p, hsa-miR-517c-3p, hsa-miR-619-5p, hsa-miR-151b,
hsa-miR-412-3p, hsa-miR-676-3p, hsa-miR-548e-5p, hsa-miR-761, hsa-miR-3119, hsa-miR-6769a-3p, hsa-miR-3145-5p, hsa-miR-588, hsa-miR-96-3p, hsa-miR-3690, hsa-miR-6765-3p, hsa-miR-6780a-3p, hsa-miR-587, hsa-miR-3138, hsa-miR-139-3p, hsa-miR-6834-3p, hsa-miR-516b-3p, hsa-miR-3677-5p, hsa-miR-215-3p, hsa-miR-5708, hsa-miR-9-5p, hsa-miR-6086, hsa-miR-6504-5p, hsa-miR-612, hsa-miR-4443,
hsa-miR-3975, hsa-miR-3924, hsa-miR-181a-5p, hsa-miR-1468-5p, hsa-miR-642b-3p, hsa-miR-6743-3p, hsa-miR-1185-5p, hsa-miR-369-3p, hsa-miR-4445-3p, hsa-miR-4428, hsa-miR-4649-3p, hsa-miR-212-5p, hsa-miR-6811-3p, hsa-miR-3169, hsa-miR-767-3p, hsa-miR-183-3p, hsa-miR-6869-3p, hsa-miR-498-5p, hsa-miR-1262, hsa-miR-4734, hsa-miR-25-3p, hsa-miR-618, hsa-miR-130b-3p, hsa-miR-548as-3p, hsa-miR-4458,
hsa-miR-7108-3p, hsa-miR-1587, hsa-miR-5702, hsa-miR-6718-5p, hsa-miR-34c-5p, hsa-miR-6506-5p, hsa-miR-4506, hsa-miR-922, hsa-miR-5692a, hsa-miR-4785, hsa-miR-223-3p, hsa-miR-3124-3p, hsa-miR-3907, hsa-miR-3606-3p, hsa-miR-1275, hsa-miR-6773-5p, hsa-miR-182-5p, hsa-miR-4662a-5p, hsa-miR-6842-5p, hsa-miR-4460, hsa-miR-1255b-2-3p, hsa-miR-4309, hsa-miR-3143, hsa-miR-2115-5p, hsa-miR-7976,
hsa-miR-1180-3p, hsa-miR-3117-5p, hsa-miR-1287-5p, hsa-miR-103b, hsa-miR-29b-1-5p, hsa-miR-767-5p, hsa-miR-4502, hsa-miR-4684-5p, hsa-miR-632, hsa-miR-3162-5p, hsa-miR-548az-5p, hsa-miR-548ar-5p, hsa-miR-1537-3p, hsa-miR-3672, hsa-miR-4436b-3p, hsa-miR-1178-5p, hsa-miR-5704, hsa-miR-3611, hsa-miR-5571-3p, hsa-miR-300, hsa-miR-5583-3p, hsa-miR-6069, hsa-miR-4449, hsa-miR-544b, hsa-miR-5697,
hsa-miR-7854-3p, hsa-miR-6763-5p, hsa-miR-378e, hsa-miR-3910, hsa-miR-934, hsa-miR-4776-5p, hsa-miR-4766-5p, hsa-miR-3198, hsa-miR-3922-3p, hsa-miR-6794-3p, hsa-miR-26a-2-3p, hsa-miR-124-5p, hsa-miR-6877-5p, hsa-miR-3144-5p, hsa-miR-365a-5p, hsa-miR-1250-5p, hsa-miR-6511b-3p, hsa-miR-1226-3p, hsa-miR-30c-5p, hsa-miR-7157-5p, hsa-let-7i-5p, hsa-miR-6895-5p, hsa-miR-370-5p, hsa-miR-137-3p, hsa-miR-3916,
hsa-miR-1193, hsa-miR-200c-5p, hsa-miR-3657, hsa-miR-6798-5p, hsa-miR-6824-5p, hsa-miR-885-3p, hsa-miR-3127-3p, hsa-miR-17-5p, hsa-miR-6750-3p, hsa-miR-6165, hsa-miR-7843-5p, hsa-miR-765, hsa-miR-362-3p, hsa-miR-302d-5p, hsa-miR-6504-3p, hsa-miR-5689, hsa-miR-4280, hsa-miR-432-3p, hsa-miR-520a-3p, hsa-miR-4328, hsa-miR-877-5p, hsa-miR-423-5p, hsa-miR-203a-3p, hsa-miR-4753-3p, hsa-miR-2114-3p,
hsa-miR-4474-3p, hsa-miR-4478, hsa-miR-6818-5p, hsa-miR-8052, hsa-miR-548aa, hsa-miR-1307-3p, hsa-miR-4697-5p, hsa-miR-4648, hsa-miR-7515, hsa-miR-6513-5p, hsa-miR-487a-5p, hsa-miR-5189-5p, hsa-miR-4474-5p, hsa-miR-6729-5p, hsa-miR-644a, hsa-miR-605-5p, hsa-miR-3692-5p, hsa-miR-508-3p, hsa-miR-4685-3p, hsa-miR-4781-3p, hsa-miR-3065-5p, hsa-miR-4298, hsa-miR-518f-5p, hsa-miR-152-5p, hsa-miR-6779-5p,
hsa-miR-3912-5p, hsa-miR-3911, hsa-miR-3190-3p, hsa-miR-3191-3p, hsa-miR-27a-5p, hsa-miR-379-3p, hsa-miR-3155b, hsa-miR-203a-5p, hsa-miR-152-3p, hsa-miR-376b-5p, hsa-miR-3692-3p, hsa-miR-4514, hsa-miR-4285, hsa-miR-4534, hsa-miR-302d-3p, hsa-miR-1233-5p, hsa-miR-509-3p, hsa-miR-3686, hsa-miR-106a-5p, hsa-miR-4421, hsa-miR-6786-5p, hsa-miR-6792-3p, hsa-miR-6516-3p, hsa-miR-3130-3p, hsa-miR-3187-3p,
hsa-miR-7152-5p, hsa-miR-548au-3p, hsa-miR-6848-3p, hsa-miR-154-5p, hsa-miR-6810-3p, hsa-miR-627-5p, hsa-miR-6834-5p, hsa-miR-6516-5p, hsa-miR-3180, hsa-miR-1273h-3p, hsa-miR-3927-5p, hsa-miR-4523, hsa-miR-5700, hsa-miR-4692, hsa-miR-6715b-3p, hsa-miR-548ba, hsa-miR-298, hsa-miR-1185-2-3p, hsa-miR-4537, hsa-miR-3679-3p, hsa-miR-548am-5p, hsa-miR-1200, hsa-miR-187-3p, hsa-miR-4448, hsa-miR-7845-5p,
hsa-miR-18b-5p, hsa-miR-3691-3p, hsa-miR-7702, hsa-miR-3184-3p, hsa-miR-3664-3p, hsa-miR-6873-5p, hsa-miR-1245b-3p, hsa-miR-6512-5p, hsa-miR-6833-3p, hsa-miR-1237-5p, hsa-miR-3175, hsa-miR-4732-3p, hsa-let-7f-5p, hsa-miR-218-1-3p, hsa-miR-98-5p, hsa-miR-1265, hsa-miR-4308, hsa-miR-196b-3p, hsa-miR-6892-5p, hsa-miR-499a-3p, hsa-miR-889-5p, hsa-miR-4708-3p, hsa-miR-4662b, hsa-miR-3663-5p, hsa-miR-6740-5p,
hsa-miR-4663, hsa-miR-4529-3p, hsa-miR-4515, hsa-let-7b-3p, hsa-miR-4500, hsa-miR-1278, hsa-miR-6817-3p, hsa-miR-6845-5p, hsa-miR-769-5p, hsa-miR-4488, hsa-miR-3609, hsa-miR-103a-3p, hsa-miR-3929, hsa-miR-451b, hsa-miR-376a-3p, hsa-miR-155-3p, hsa-miR-2116-5p, hsa-miR-4722-5p, hsa-miR-500a-5p, hsa-miR-4691-5p, hsa-miR-4300, hsa-miR-6746-5p, hsa-miR-611, hsa-miR-4539, hsa-miR-620,
hsa-miR-3065-3p, hsa-miR-655-5p, hsa-miR-7159-5p, hsa-miR-92a-3p, hsa-miR-4431, hsa-miR-548ae-3p, hsa-miR-548as-5p, hsa-miR-6820-3p, hsa-miR-6815-5p, hsa-miR-802, hsa-miR-6802-5p, hsa-miR-7156-5p, hsa-miR-4652-3p, hsa-miR-1283, hsa-miR-1255a, hsa-miR-509-5p, hsa-miR-23b-3p, hsa-miR-6826-3p, hsa-miR-4751, hsa-miR-645, hsa-miR-6751-3p, hsa-miR-518a-5p, hsa-miR-4786-5p, hsa-miR-7158-3p, hsa-miR-147b-3p,
hsa-miR-181b-5p, hsa-miR-580-3p, hsa-miR-519b-3p, hsa-miR-4524a-5p, hsa-miR-4468, hsa-miR-570-3p, hsa-miR-6802-3p, hsa-miR-141-3p, hsa-miR-501-3p, hsa-miR-6736-5p, hsa-miR-487b-5p, hsa-miR-193a-5p, hsa-miR-3691-5p, hsa-miR-6775-5p, hsa-miR-497-5p, hsa-miR-7160-5p, hsa-miR-34a-3p, hsa-miR-4739, hsa-miR-6790-5p, hsa-miR-324-5p, hsa-miR-132-3p, hsa-miR-1-3p, hsa-miR-511-3p, hsa-miR-3675-5p, hsa-miR-3149,
hsa-miR-519c-5p, hsa-miR-6837-5p, hsa-miR-221-5p, hsa-miR-4701-3p, hsa-miR-4540, hsa-miR-874-3p, hsa-miR-653-5p, hsa-miR-6796-5p, hsa-miR-520f-3p, hsa-miR-4649-5p, hsa-miR-933, hsa-miR-16-2-3p, hsa-miR-7156-3p, hsa-miR-519e-3p, hsa-miR-214-5p, hsa-miR-1229-3p, hsa-miR-4700-5p, hsa-miR-4797-5p, hsa-miR-4260, hsa-miR-7114-5p, hsa-miR-1199-5p, hsa-miR-4433b-3p, hsa-miR-3909, hsa-miR-499b-5p, hsa-miR-3158-5p,
hsa-miR-197-3p, hsa-miR-3926, hsa-miR-3605-5p, hsa-miR-7844-5p, hsa-miR-6837-3p, hsa-miR-4737, hsa-miR-7111-5p, hsa-miR-600, hsa-miR-602, hsa-miR-4476, hsa-miR-4740-3p, hsa-miR-6814-5p, hsa-miR-6511b-5p, hsa-miR-8057, hsa-miR-1287-3p, hsa-miR-33a-3p, hsa-miR-4699-3p, hsa-miR-939-3p, hsa-miR-6838-5p, hsa-miR-3944-5p, hsa-miR-6789-3p, hsa-miR-3145-3p, hsa-miR-4496, hsa-miR-3180-3p, hsa-miR-6085,
hsa-miR-6805-5p, hsa-miR-3683, hsa-miR-1296-5p, hsa-miR-526b-5p, hsa-miR-589-3p, hsa-miR-6857-3p, hsa-miR-561-3p, hsa-miR-564, hsa-miR-937-3p, hsa-miR-323b-5p, hsa-miR-302f, hsa-miR-4653-5p, hsa-miR-4666a-5p, hsa-miR-6772-3p, hsa-miR-3928-3p, hsa-miR-4434, hsa-miR-3936, hsa-miR-4486, hsa-miR-526b-3p, hsa-miR-5583-5p, hsa-miR-26b-5p, hsa-miR-6876-3p, hsa-miR-3925-5p, hsa-miR-3938, hsa-miR-6750-5p,
hsa-miR-545-3p, hsa-miR-4640-5p, hsa-miR-372-5p, hsa-miR-92b-5p, hsa-miR-577, hsa-miR-6752-5p, hsa-miR-4784, hsa-miR-6855-5p, hsa-miR-548aj-3p, hsa-miR-6787-5p, hsa-miR-3616-3p, hsa-miR-548x-3p, hsa-miR-582-5p, hsa-miR-148b-3p, hsa-miR-7112-5p, hsa-miR-191-5p, hsa-miR-1297, hsa-miR-4720-3p, hsa-miR-4451, hsa-miR-1321, hsa-miR-6795-3p, hsa-miR-3154, hsa-miR-6851-3p, hsa-miR-6079, hsa-miR-6861-5p,
hsa-miR-6784-3p, hsa-miR-3622b-5p, hsa-miR-6796-3p, hsa-miR-663a, hsa-miR-4452, hsa-miR-148b-5p, hsa-miR-2467-5p, hsa-miR-6770-5p, hsa-miR-552-5p, hsa-miR-5582-3p, hsa-miR-5681b, hsa-miR-8060, hsa-miR-544a, hsa-miR-20b-3p, hsa-miR-1296-3p, hsa-miR-4436b-5p, hsa-miR-6774-5p, hsa-miR-1-5p, hsa-miR-4720-5p, hsa-miR-596, hsa-miR-122b-5p, hsa-miR-199b-3p, hsa-miR-661, hsa-miR-5100, hsa-miR-8056,
hsa-miR-6752-3p, hsa-miR-6756-5p, hsa-miR-520d-5p, hsa-miR-4787-5p, hsa-miR-4775, hsa-miR-4788, hsa-miR-4483, hsa-miR-876-5p, hsa-miR-5003-3p, hsa-miR-1292-3p, hsa-miR-548ak, hsa-miR-6879-5p, hsa-miR-6507-5p, hsa-miR-6841-3p, hsa-miR-4687-3p, hsa-miR-3123, hsa-miR-4273, hsa-miR-4423-5p, hsa-miR-146a-3p, hsa-miR-222-3p, hsa-miR-4677-5p, hsa-miR-6505-5p, hsa-miR-4425, hsa-miR-4758-5p, hsa-miR-4770,
hsa-miR-619-3p, hsa-miR-4755-5p, hsa-miR-4793-3p, hsa-miR-16-5p, hsa-miR-3664-5p, hsa-miR-1285-3p, hsa-miR-520b-3p, hsa-miR-4728-3p, hsa-miR-20b-5p, hsa-miR-6080, hsa-miR-4694-3p, hsa-miR-5004-5p, hsa-miR-3121-5p, hsa-miR-6883-3p, hsa-miR-4735-5p, hsa-miR-5739, hsa-miR-5588-3p, hsa-miR-548g-5p, hsa-let-7e-5p, hsa-miR-514b-3p, hsa-miR-1908-5p, hsa-miR-513b-3p, hsa-miR-593-3p, hsa-miR-4690-3p, hsa-miR-552-3p,
hsa-miR-134-3p, hsa-miR-4311, hsa-miR-373-3p, hsa-miR-520a-5p, hsa-miR-136-3p, hsa-miR-3188, hsa-miR-663b, hsa-miR-4716-3p, hsa-miR-34c-3p, hsa-miR-3972, hsa-miR-4303, hsa-miR-5682, hsa-miR-4487, hsa-miR-518c-3p, hsa-miR-652-3p, hsa-miR-5698, hsa-miR-33a-5p, hsa-miR-339-3p, hsa-miR-519a-3p, hsa-miR-4530, hsa-miR-4520-3p, hsa-miR-5197-3p, hsa-miR-1298-3p, hsa-let-7g-5p, hsa-miR-6730-5p,
hsa-miR-5579-3p, hsa-miR-892b, hsa-miR-218-5p, hsa-miR-8058, hsa-miR-2052, hsa-miR-202-5p, hsa-miR-3125, hsa-miR-1260a, hsa-miR-136-5p, hsa-miR-4261, hsa-miR-520c-3p, hsa-miR-6844, hsa-miR-4524b-5p, hsa-miR-580-5p, hsa-miR-4761-5p, hsa-miR-6829-5p, hsa-miR-7851-3p, hsa-miR-515-5p, hsa-miR-7705, hsa-miR-2392, hsa-miR-561-5p, hsa-miR-532-3p, hsa-miR-4728-5p, hsa-miR-22-3p, hsa-miR-2114-5p,
hsa-miR-2054, hsa-miR-27b-5p, hsa-miR-99b-3p, hsa-miR-4522, hsa-miR-221-3p, hsa-miR-6831-3p, hsa-miR-1207-3p, hsa-miR-149-5p, hsa-miR-1306-3p, hsa-miR-6864-3p, hsa-miR-3682-5p, hsa-miR-500b-5p, hsa-miR-6894-3p, hsa-miR-2276-3p, hsa-miR-2276-5p, hsa-miR-548a-3p, hsa-miR-4755-3p, hsa-miR-6877-3p, hsa-miR-4490, hsa-miR-548ag, hsa-miR-4270, hsa-miR-485-5p, hsa-miR-6737-5p, hsa-miR-4295, hsa-miR-5001-5p,
hsa-miR-6852-5p, hsa-miR-6124, hsa-let-7i-3p, hsa-miR-3199, hsa-miR-6778-3p, hsa-miR-4472, hsa-miR-6769a-5p, hsa-miR-4802-5p, hsa-miR-3682-3p, hsa-miR-7106-5p, hsa-miR-6077, hsa-miR-450b-5p, hsa-miR-4287, hsa-miR-548h-3p, hsa-miR-4482-3p, hsa-miR-4677-3p, hsa-miR-5586-5p, hsa-miR-548az-3p, hsa-miR-4763-5p, hsa-miR-1226-5p, hsa-miR-1286, hsa-miR-5591-5p, hsa-miR-6891-3p, hsa-miR-99b-5p, hsa-miR-4288,
hsa-miR-624-3p, hsa-miR-1273c, hsa-miR-4749-5p, hsa-miR-4290, hsa-miR-374b-3p, hsa-miR-3179, hsa-miR-365b-3p, hsa-miR-2682-3p, hsa-miR-135a-3p, hsa-miR-6889-3p, hsa-miR-3173-5p, hsa-miR-6756-3p, hsa-miR-501-5p, hsa-miR-1247-5p, hsa-miR-6753-3p, hsa-miR-7107-3p, hsa-miR-7113-5p, hsa-miR-302c-5p, hsa-miR-3688-5p, hsa-miR-1295b-5p, hsa-miR-6840-5p, hsa-miR-548t-5p, hsa-miR-1279, hsa-miR-17-3p, hsa-miR-8054,
hsa-miR-518b, hsa-miR-920, hsa-miR-2682-5p, hsa-miR-6502-5p, hsa-miR-323a-3p, hsa-miR-205-3p, hsa-miR-8066, hsa-miR-526a-5p, hsa-miR-4297, hsa-miR-190b-5p, hsa-miR-490-3p, hsa-miR-660-3p, hsa-miR-1199-3p, hsa-miR-23c, hsa-miR-6842-3p, hsa-miR-6758-3p, hsa-miR-4801, hsa-miR-1251-3p, hsa-miR-7855-5p, hsa-miR-191-3p, hsa-miR-4266, hsa-miR-3173-3p, hsa-miR-6806-3p, hsa-miR-222-5p, hsa-miR-6072,
hsa-miR-4510, hsa-miR-3660, hsa-miR-4665-3p, hsa-miR-607, hsa-miR-4329, hsa-miR-3184-5p, hsa-miR-4423-3p, hsa-miR-3685, hsa-miR-495-5p, hsa-miR-548k, hsa-miR-1206, hsa-miR-4424, hsa-miR-18a-5p, hsa-miR-4251, hsa-miR-892c-3p, hsa-miR-4524a-3p, hsa-miR-7847-3p, hsa-miR-374c-5p, hsa-miR-138-2-3p, hsa-miR-4439, hsa-miR-6835-3p, hsa-miR-595, hsa-miR-4301, hsa-miR-6761-5p, hsa-miR-4296,
hsa-miR-522-5p, hsa-miR-553, hsa-miR-200a-5p, hsa-miR-4725-5p, hsa-miR-590-5p, hsa-miR-301a-5p, hsa-miR-4664-5p, hsa-miR-6804-5p, hsa-miR-4707-5p, hsa-miR-27b-3p, hsa-miR-659-3p, hsa-miR-4666b, hsa-miR-193a-3p, hsa-miR-5580-3p, hsa-miR-6862-3p, hsa-miR-378d, hsa-miR-6853-3p, hsa-miR-4257, hsa-miR-4325, hsa-miR-3912-3p, hsa-miR-6824-3p, hsa-miR-1292-5p, hsa-miR-1179, hsa-miR-1293, hsa-miR-3675-3p,
hsa-miR-138-5p, hsa-miR-98-3p, hsa-miR-6889-5p, hsa-miR-208b-3p, hsa-miR-6803-5p, hsa-miR-6743-5p, hsa-miR-3620-5p, hsa-miR-3064-3p, hsa-miR-548ar-3p, hsa-miR-5008-3p, hsa-miR-548z, hsa-miR-1914-3p, hsa-miR-4504, hsa-miR-4716-5p, hsa-miR-589-5p, hsa-miR-613, hsa-miR-5001-3p, hsa-miR-378h, hsa-miR-1227-5p, hsa-miR-516b-5p, hsa-let-7g-3p, hsa-miR-6794-5p, hsa-miR-376c-3p, hsa-miR-4738-5p, hsa-miR-20a-3p,
hsa-miR-33b-3p, hsa-miR-6884-5p, hsa-miR-559, hsa-miR-608, hsa-miR-675-5p, hsa-miR-4790-3p, hsa-miR-766-3p, hsa-miR-3140-3p, hsa-miR-3684, hsa-miR-301a-3p, hsa-miR-892c-5p, hsa-miR-216b-3p, hsa-miR-10a-3p, hsa-miR-7-1-3p, hsa-miR-520c-5p, hsa-miR-92a-2-5p, hsa-miR-4485-5p, hsa-miR-4463, hsa-miR-622, hsa-miR-125b-2-3p, hsa-miR-4644, hsa-miR-8084, hsa-miR-888-5p, hsa-miR-95-5p, hsa-miR-4723-3p,
hsa-miR-4650-5p, hsa-miR-520d-3p, hsa-miR-6781-3p, hsa-miR-6728-3p, hsa-miR-6513-3p, hsa-miR-378j, hsa-miR-6856-5p, hsa-miR-1301-3p, hsa-miR-3617-3p, hsa-miR-374a-5p, hsa-miR-4796-3p, hsa-miR-548an, hsa-miR-6806-5p, hsa-miR-1183, hsa-miR-6819-3p, hsa-miR-582-3p, hsa-miR-30a-3p, hsa-miR-154-3p, hsa-miR-141-5p, hsa-miR-6891-5p, hsa-miR-568, hsa-miR-6780b-3p, hsa-miR-3612, hsa-miR-4791, hsa-miR-6073,
hsa-miR-506-3p, hsa-miR-124-3p, hsa-miR-5011-3p, hsa-miR-642b-5p, hsa-miR-3195, hsa-miR-3135b, hsa-miR-492, hsa-miR-425-3p, hsa-miR-6860, hsa-miR-493-3p, hsa-miR-6797-5p, hsa-miR-621, hsa-miR-4454, hsa-miR-6882-3p, hsa-miR-6730-3p, hsa-miR-4709-3p, hsa-miR-6839-5p, hsa-miR-573, hsa-miR-202-3p, hsa-miR-146b-3p, hsa-miR-5006-3p, hsa-miR-134-5p, hsa-miR-6853-5p, hsa-miR-3651, hsa-miR-4436a,
hsa-miR-505-5p, hsa-miR-4324, hsa-miR-4499, hsa-miR-6778-5p, hsa-miR-3126-3p, hsa-miR-3913-3p, hsa-miR-655-3p, hsa-miR-3921, hsa-miR-365a-3p, hsa-miR-650, hsa-miR-4482-5p, hsa-miR-508-5p, hsa-miR-6507-3p, hsa-miR-6505-3p, hsa-miR-1909-3p, hsa-miR-3928-5p, hsa-miR-6766-5p, hsa-miR-3689d, hsa-miR-4676-5p, hsa-miR-3127-5p, hsa-miR-433-3p, hsa-miR-27a-3p, hsa-miR-585-3p, hsa-miR-654-3p, hsa-miR-8070,
hsa-miR-609, hsa-miR-6071, hsa-miR-548d-5p, hsa-miR-4765, hsa-miR-6830-5p, hsa-miR-4477b, hsa-miR-548n, hsa-miR-1911-5p, hsa-miR-4427, hsa-miR-548bb-5p, hsa-miR-19b-3p, hsa-miR-93-5p, hsa-miR-6861-3p, hsa-miR-5090, hsa-miR-5580-5p, hsa-let-7d-5p

microRNA set: chromatin (GO:0000785)
